riboflavin
Homo sapiens, DSigDB

Evidence: ChEMBL activity

Targets (2):
- BRCA1 (BRCA1 DNA repair associated): Potency 7943.3 nM
- HSD17B10 (hydroxysteroid 17-beta dehydrogenase 10): Potency 15848.9 nM
